# Acanthoma

Organism: Homo sapiens
Source: Enrichr library Rare Diseases AutoRIF ARCHS4 Predictions
Set type: genes associated with a disease
Resource: https://amp.pharm.mssm.edu/geneshot/

Genes (200):
ABCE1, ACLY, ACSL3, ADIPOR2, AGT, AHCY, AHSG, AK4, ALB, ALDH4A1, AMBP, ANAPC1, APOH, ARHGAP11A, ASGR2, ASPM, ATAD2, ATL2, BUB1, BUB1B, BZW1, CALML5, CANX, CAPNS2, CAPRIN1,
CBX5, CCT3, CCT5, CCT6A, CCT7, CDC6, CDK2, CERS3, CKAP5, CLTC, CNOT1, CSE1L, CSNK2A1, CTNNB1, CTNND1, DCT, DHCR7, DHX15, DHX9, DIDO1, DMKN, DSC1, DSC3, DSG1, DSP,
ECT2, EIF3A, EIF4B, EML4, ENAH, F2, FANCI, FLG, FLG2, FRAS1, FTCD, FUBP1, G3BP1, G3BP2, GART, GJB1, GLDC, GLUD1, GTF2I, HACD3, HAUS6, HEATR1, HNRNPA2B1, HNRNPC, HNRNPF,
HNRNPU, HR, HSP90AB1, HSPA8, HSPA9, HSPD1, HUWE1, IARS1, IDH1, IFFO2, IGSF3, ILF2, INCENP, IPO5, IPO7, ITIH2, ITIH3, KIF11, KIF15, KIF23, KPLCE, KRT14, KRT2, KRT77, KRTDAP,
LARP4, LCE2B, LDHB, LGALS7B, LORICRIN, LRP6, LRPPRC, LYPD3, MAPK6, MCM3, MCM4, MCM7, MDN1, NAA50, NCAPD2, NCAPG, NCAPG2, NDC1, NECTIN1, NONO, NPM1, NUDT21, NUP153, NUP155, NUP205,
PAH, PAICS, PANK3, PDIA6, PERP, PKP1, PLEKHA8, PLK4, POLA1, PPAT, PPP6R3, PRKDC, PROC, PRODH2, PSAPL1, PSAT1, PTGFRN, PTPN11, QSER1, RAD23B, RANBP2, RBM12, RCC2, RIF1, ROBO1,
RRM1, RRP1B, SDC1, SELENOI, SEPTIN10, SERBP1, SERPINA12, SERPIND1, SERPINF2, SF3B3, SHMT1, SLC16A1, SLC25A13, SLC38A1, SLC38A2, SLC38A3, SLC39A14, SMC4, SNRNP200, SPAG5, SPTBN1, SQLE, SRSF1, SUPT16H, SYNCRIP,
TF, TICRR, TJP1, TMPO, TNPO1, TOP2A, TOPBP1, TPX2, TRIM24, TRIM29, TSR1, TUBB, UBA2, UGP2, USP22, WDHD1, WDR43, WFDC5, WWC2, XPO1, XPOT, XRCC5, XRCC6, YES1, ZNF750
